Relations of Homo sapiens GALNT13 in curated interaction databases, through Pathway Commons

GALNT13 interacts with CANT1 (BioGRID) [PMID 33961781]; CD1A (BioGRID) [PMID 33961781]; COPS5 (IntAct/BioGRID) [PMID 21145461]; EXOSC2 (BioGRID) [PMID 15231747]; GALNT1 (IntAct/BioGRID) [PMID 28514442, 33961781]; GPIHBP1 (BioGRID) [PMID 33961781]; KLRC2 (BioGRID) [PMID 33961781]; KLRC3 (BioGRID) [PMID 33961781]; LRRC3 (IntAct/BioGRID) [PMID 28514442, 33961781]; MINK1 (IntAct/BioGRID) [PMID 32707033]; SCGB2A2 (BioGRID) [PMID 33961781]; SKIC2 (BIND/BioGRID/HPRD) [PMID 15231747]; SMIM5 (BioGRID) [PMID 33961781]; TNIK (IntAct/BioGRID) [PMID 32707033]; TRAV20 (BioGRID) [PMID 33961781].